Cell type: Fibroblast, Embryo
Species: Mus musculus
Database: CellMarker 2.0
Cell Ontology: CL:0000057
Papers: Single-cell expression analyses during cellular reprogramming reveal an early stochastic and a late hierarchic phase. Cell 2012 (PMID 22980981)
Tissue: Embryo
Condition: normal

Marker genes (2):
- Col5a2 (collagen, type V, alpha 2): single-cell sequencing (PMID 22980981)
- Thy1 (thymus cell antigen 1, theta): single-cell sequencing (PMID 22980981)
